Gene set: Autophagy protein Atg8 ubiquitin like
Species: Homo sapiens
Database: Harmonizome dataset InterPro Predicted Protein Domain Annotations
Link: https://www.ebi.ac.uk/interpro/entry/IPR004241
Set type: protein domain
Association: protein-protein domain associations by sequence similarity to domain signatures
Measurement: association by computational motif search

Genes (7):
- GABARAP (GABA type A receptor-associated protein)
- GABARAPL1 (GABA type A receptor associated protein like 1)
- GABARAPL2 (GABA type A receptor associated protein like 2)
- MAP1LC3A (microtubule associated protein 1 light chain 3 alpha)
- MAP1LC3B (microtubule associated protein 1 light chain 3 beta)
- MAP1LC3B2 (microtubule associated protein 1 light chain 3 beta 2)
- MAP1LC3C (microtubule associated protein 1 light chain 3 gamma)
